Cell type: Liver progenitor cell, Liver
Species: Mus musculus
Database: CellMarker 2.0
Papers: Hepatic progenitor cells of biliary origin with liver repopulation capacity. Nature cell biology 2015 (PMID 26192438)
Tissue: Liver
Condition: normal

Marker genes (4):
- Ascl2 (achaete-scute family bHLH transcription factor 2): experiment (PMID 26192438)
- CK19: experiment (PMID 26192438)
- Dlk1 (delta like non-canonical Notch ligand 1): experiment (PMID 26192438)
- Epcam (epithelial cell adhesion molecule): experiment (PMID 26192438)
